Organism: Mus musculus
Source: miEAA, GO Annotations indirect mature

microRNAs (101):
mmu-miR-181a-5p, mmu-miR-22-3p, mmu-miR-29b-2-5p, mmu-miR-29b-1-5p, mmu-miR-467f, mmu-miR-3087-3p, mmu-miR-129-5p, mmu-miR-34b-5p, mmu-miR-5125, mmu-miR-466d-5p, mmu-miR-339-5p, mmu-miR-345-3p, mmu-miR-24-3p, mmu-miR-130b-3p, mmu-miR-3102-3p, mmu-miR-669b-5p, mmu-miR-425-5p, mmu-miR-433-3p, mmu-miR-124-3p, mmu-miR-295-3p, mmu-miR-302d-3p, mmu-miR-883a-3p, mmu-miR-466i-3p, mmu-miR-26a-5p, mmu-let-7b-5p,
mmu-miR-3971, mmu-miR-3064-5p, mmu-miR-297a-5p, mmu-miR-541-5p, mmu-miR-9-5p, mmu-miR-223-3p, mmu-miR-291a-3p, mmu-miR-19b-3p, mmu-miR-758-3p, mmu-miR-1953, mmu-miR-3474, mmu-miR-3085-3p, mmu-miR-182-5p, mmu-miR-1958, mmu-miR-466k, mmu-miR-105, mmu-miR-709, mmu-miR-202-5p, mmu-miR-883b-3p, mmu-miR-30c-5p, mmu-miR-463-3p, mmu-miR-124-5p, mmu-miR-207, mmu-miR-224-5p, mmu-miR-296-3p,
mmu-miR-17-5p, mmu-miR-301a-3p, mmu-miR-202-3p, mmu-miR-362-3p, mmu-miR-412-3p, mmu-miR-1983, mmu-miR-1927, mmu-miR-3473c, mmu-miR-155-5p, mmu-miR-712-5p, mmu-miR-101a-3p, mmu-miR-7b-5p, mmu-miR-145a-5p, mmu-miR-703, mmu-miR-3110-5p, mmu-miR-301b-3p, mmu-miR-871-5p, mmu-miR-5101, mmu-miR-2183, mmu-miR-466l-3p, mmu-miR-466l-5p, mmu-miR-1264-3p, mmu-miR-214-3p, mmu-miR-3088-3p, mmu-miR-329-3p,
mmu-miR-542-3p, mmu-miR-181b-5p, mmu-miR-471-3p, mmu-miR-3964, mmu-miR-7a-5p, mmu-miR-150-5p, mmu-miR-129-1-3p, mmu-miR-294-3p, mmu-miR-342-5p, mmu-miR-1903, mmu-miR-343, mmu-miR-338-5p, mmu-miR-302b-3p, mmu-miR-15a-5p, mmu-miR-199a-3p, mmu-miR-324-3p, mmu-miR-149-5p, mmu-miR-5127, mmu-miR-669f-3p, mmu-miR-30a-5p, mmu-miR-302a-3p, mmu-miR-466f-3p, mmu-miR-466i-5p, mmu-miR-5116, mmu-miR-129-2-3p,
mmu-miR-340-5p

microRNA set: epidermal growth factor receptor signaling pathway (GO:0007173)
